Disease: oral submucous fibrosis
Species: Danio rerio
Database: Alliance of Genome Resources disease annotations
Description: A mouth disease that is characterized by juxta-epithelial inflammatory reaction and progressive fibrosis of the submucosal tissues.
Identifier: DOID:5773
Synonyms: Oral cavity Submucous Fibrosis; oral submucosal fibrosis; oral submucosal fibrosis, including of tongue; Oral Submucous Fibroses
Parent terms: is a mouth disease
Evidence codes: IEA electronic annotation

Associated genes (11):
- gstt1b (glutathione S-transferase theta 1b): implicated via orthology, IEA based on GSTT1 (Hsa)
- gstt1a (glutathione S-transferase theta 1a): implicated via orthology, IEA based on GSTT1 (Hsa)
- cyp3c4 (cytochrome P450, family 3, subfamily C, polypeptide 4): marker via orthology, IEA based on CYP3A5 (Hsa)
- cyp3a65 (cytochrome P450, family 3, subfamily A, polypeptide 65): marker via orthology, IEA based on CYP3A5 (Hsa)
- cyp3c3 (cytochrome P450, family 3, subfamily c, polypeptide 3): marker via orthology, IEA based on CYP3A5 (Hsa)
- gstm.1 (glutathione S-transferase mu, tandem duplicate 1): implicated via orthology, IEA based on GSTM1 (Hsa)
- tgfb1a (transforming growth factor, beta 1a): marker via orthology, IEA based on TGFB1 (Hsa)
- tgfb1b (transforming growth factor, beta 1b): marker via orthology, IEA based on TGFB1 (Hsa)
- gstm.2 (glutathione S-transferase mu tandem duplicate 2): implicated via orthology, IEA based on GSTM1 (Hsa)
- cyp3c1 (cytochrome P450, family 3, subfamily c, polypeptide 1): marker via orthology, IEA based on CYP3A5 (Hsa)
- tp53 (tumor protein p53): marker via orthology, IEA based on TP53 (Hsa)
